MKNK1 (MAPK interacting serine/threonine kinase 1)
Homo sapiens, KEA3, PIPs library

Content: binding partners predicted by PIPs

Interacting proteins (98):
- ACTG1 (actin gamma 1)
- ADAM33 (ADAM metallopeptidase domain 33)
- AMPH (amphiphysin)
- ARHGEF1 (Rho guanine nucleotide exchange factor 1)
- ATP1A1 (ATPase Na+/K+ transporting subunit alpha 1)
- BCL2 (BCL2 apoptosis regulator)
- C1QBP (complement C1q binding protein)
- CASP9 (caspase 9)
- CD44 (CD44 molecule (IN blood group))
- CDC23 (cell division cycle 23)
- CDC25A (cell division cycle 25A)
- CEBPB (CCAAT enhancer binding protein beta)
- DAPK1 (death associated protein kinase 1)
- DUSP1 (dual specificity phosphatase 1)
- DUSP10 (dual specificity phosphatase 10)
- DUSP16 (dual specificity phosphatase 16)
- DUSP2 (dual specificity phosphatase 2)
- DUSP3 (dual specificity phosphatase 3)
- DUSP4 (dual specificity phosphatase 4)
- DUSP6 (dual specificity phosphatase 6)
- EIF4E (eukaryotic translation initiation factor 4E)
- EIF5 (eukaryotic translation initiation factor 5)
- ELK1 (ETS transcription factor ELK1)
- EPOR (erythropoietin receptor)
- ESR1 (estrogen receptor 1)
- ETS1 (ETS proto-oncogene 1, transcription factor)
- FKBP1A (FKBP prolyl isomerase 1A)
- GAB1 (GRB2 associated binding protein 1)
- GJA1 (gap junction protein alpha 1)
- GRK2 (G protein-coupled receptor kinase 2)
- HDAC4 (histone deacetylase 4)
- HIF1A (hypoxia inducible factor 1 subunit alpha)
- HSF1 (heat shock transcription factor 1)
- HSPB8 (heat shock protein family B (small) member 8)
- INSR (insulin receptor)
- IRAK1 (interleukin 1 receptor associated kinase 1)
- IRS1 (insulin receptor substrate 1)
- JUN (Jun proto-oncogene, AP-1 transcription factor subunit)
- JUND (JunD proto-oncogene, AP-1 transcription factor subunit)
- KRT8 (keratin 8)
- LCK (LCK proto-oncogene, Src family tyrosine kinase)
- LYN (LYN proto-oncogene, Src family tyrosine kinase)
- MAP2K1 (mitogen-activated protein kinase kinase 1)
- MAP2K2 (mitogen-activated protein kinase kinase 2)
- MAP2K3 (mitogen-activated protein kinase kinase 3)
- MAP3K14 (mitogen-activated protein kinase kinase kinase 14)
- MAPK3 (mitogen-activated protein kinase 3)
- MAPK8 (mitogen-activated protein kinase 8)
- MAPT (microtubule associated protein tau)
- MGMT (O-6-methylguanine-DNA methyltransferase)
- MINK1 (misshapen like kinase 1)
- NCK1 (NCK adaptor protein 1)
- NFIA (nuclear factor I A)
- NGFR (nerve growth factor receptor)
- NR4A2 (nuclear receptor subfamily 4 group A member 2)
- OSBPL6 (oxysterol binding protein like 6)
- PABPC1 (poly(A) binding protein cytoplasmic 1)
- PDPK1 (3-phosphoinositide dependent protein kinase 1)
- PEA15 (proliferation and apoptosis adaptor protein 15)
- PLCB1 (phospholipase C beta 1)
- PPARA (peroxisome proliferator activated receptor alpha)
- PRKCE (protein kinase C epsilon)
- PRKCG (protein kinase C gamma)
- PRKCZ (protein kinase C zeta)
- PSMA4 (proteasome 20S subunit alpha 4)
- PSMA6 (proteasome 20S subunit alpha 6)
- PSMA7 (proteasome 20S subunit alpha 7)
- PTPN11 (protein tyrosine phosphatase non-receptor type 11)
- PTPN7 (protein tyrosine phosphatase non-receptor type 7)
- PTPRA (protein tyrosine phosphatase receptor type A)
- PTPRC (protein tyrosine phosphatase receptor type C)
- PTPRE (protein tyrosine phosphatase receptor type E)
- PTPRR (protein tyrosine phosphatase receptor type R)
- RAB4A (RAB4A, member RAS oncogene family)
- RAF1 (Raf-1 proto-oncogene, serine/threonine kinase)
- RAVER1 (ribonucleoprotein, PTB binding 1)
- RPS6KA1 (ribosomal protein S6 kinase A1)
- RPS6KA2 (ribosomal protein S6 kinase A2)
- RPS6KA4 (ribosomal protein S6 kinase A4)
- SMAD2 (SMAD family member 2)
- SNCG (synuclein gamma)
- SORBS3 (sorbin and SH3 domain containing 3)
- SPTBN1 (spectrin beta, non-erythrocytic 1)
- STAT3 (signal transducer and activator of transcription 3)
- STAT5A (signal transducer and activator of transcription 5A)
- STMN1 (stathmin 1)
- STMN2 (stathmin 2)
- SYK (spleen associated tyrosine kinase)
- TAL1 (TAL bHLH transcription factor 1, erythroid differentiation factor)
- TAL2 (TAL bHLH transcription factor 2)
- TCF3 (transcription factor 3)
- TH (tyrosine hydroxylase)
- TOP2B (DNA topoisomerase II beta)
- TP53 (tumor protein p53)
- TUBB (tubulin beta class I)
- UBTF (upstream binding transcription factor)
- WIPF1 (WAS/WASL interacting protein family member 1)
- YWHAZ (tyrosine 3-monooxygenase/tryptophan 5-monooxygenase activation protein zeta)
